Organism: Homo sapiens
Source: Enrichr library Rummagene transcription factors
Set type: gene sets mined from supplementary tables of open-access papers
Resource: https://rummagene.com/

Genes (99):
- RABEP1 (rabaptin, RAB GTPase binding effector protein 1)
- CYP2D7 (cytochrome P450 family 2 subfamily D member 7 (gene/pseudogene))
- DDHD2 (DDHD domain containing 2)
- TPTE2 (transmembrane phosphoinositide 3-phosphatase and tensin homolog 2)
- TRMT2A (tRNA methyltransferase 2A)
- GHRL (ghrelin and obestatin prepropeptide)
- MGST2 (microsomal glutathione S-transferase 2)
- ITM2C (integral membrane protein 2C)
- NUDT1 (nudix hydrolase 1)
- KCNMB3 (potassium calcium-activated channel subfamily M regulatory beta subunit 3)
- OS9 (OS9 endoplasmic reticulum lectin)
- SHMT1 (serine hydroxymethyltransferase 1)
- PIGQ (phosphatidylinositol glycan anchor biosynthesis class Q)
- MMAB (metabolism of cobalamin associated B)
- FAIM (Fas apoptotic inhibitory molecule)
- RBIS (ribosomal biogenesis factor)
- CYP2D6 (cytochrome P450 family 2 subfamily D member 6 (gene/pseudogene))
- TMEM138 (transmembrane protein 138)
- ACADM (acyl-CoA dehydrogenase medium chain)
- RPP21 (ribonuclease P subunit p21)
- GATC (glutamyl-tRNA amidotransferase subunit C)
- CYP21A1P (cytochrome P450 family 21 subfamily A member 1, pseudogene)
- TMEM91 (transmembrane protein 91)
- SLC5A10 (solute carrier family 5 member 10)
- ATP6V1G2 (ATPase H+ transporting V1 subunit G2)
- CREBBP (CREB binding lysine acetyltransferase)
- SPG7 (SPG7 matrix AAA peptidase subunit, paraplegin)
- CNPY2 (canopy FGF signaling regulator 2)
- SNCA (synuclein alpha)
- RPGRIP1L (RPGRIP1 like)
- XPNPEP3 (X-prolyl aminopeptidase 3)
- NAT1 (N-acetyltransferase 1)
- TNXB (tenascin XB)
- IGSF3 (immunoglobulin superfamily member 3)
- CYP21A2 (cytochrome P450 family 21 subfamily A member 2)
- RAD51D (RAD51 paralog D)
- RNF182 (ring finger protein 182)
- ZFP91 (ZFP91 zinc finger protein, atypical E3 ubiquitin ligase)
- PPA2 (inorganic pyrophosphatase 2)
- C4B (complement C4B (Chido/Rodgers blood group))
- ECE2 (endothelin converting enzyme 2)
- NAT2 (N-acetyltransferase 2)
- PLIN3 (perilipin 3)
- EFNA1 (ephrin A1)
- PTK7 (protein tyrosine kinase 7 (inactive))
- RPS10 (ribosomal protein S10)
- ERBB4 (erb-b2 receptor tyrosine kinase 4)
- ULK3 (unc-51 like kinase 3)
- FAM228B (family with sequence similarity 228 member B)
- RFC1 (replication factor C subunit 1)
- C4B_2 (complement component 4B (Chido/Rodgers blood group), copy 2)
- MDH2 (malate dehydrogenase 2)
- YWHAB (tyrosine 3-monooxygenase/tryptophan 5-monooxygenase activation protein beta)
- MRPL43 (mitochondrial ribosomal protein L43)
- CRHR1 (corticotropin releasing hormone receptor 1)
- CRELD2 (CRELD disulfide isomerase 2)
- EFS (embryonal Fyn-associated substrate)
- ERBIN (erbb2 interacting protein)
- SETD3 (SET domain containing 3, actin N3(tau)-histidine methyltransferase)
- ENTPD4 (ectonucleoside triphosphate diphosphohydrolase 4)
- MRPL11 (mitochondrial ribosomal protein L11)
- ADAM15 (ADAM metallopeptidase domain 15)
- FAM221A (family with sequence similarity 221 member A)
- CEP120 (centrosomal protein 120)
- ACADVL (acyl-CoA dehydrogenase very long chain)
- GAB2 (GRB2 associated binding protein 2)
- MICA (MHC class I polypeptide-related sequence A)
- CGREF1 (cell growth regulator with EF-hand domain 1)
- MRPL55 (mitochondrial ribosomal protein L55)
- C4A (complement C4A (Chido/Rodgers blood group))
- SLC35E2A (solute carrier family 35 member E2A (pseudogene))
- LINC02210-CRHR1 (LINC02210-CRHR1 readthrough)
- DEF8 (differentially expressed in FDCP 8 homolog)
- TCP11 (t-complex 11)
- TNXA (tenascin XA (pseudogene))
- DCUN1D4 (defective in cullin neddylation 1 domain containing 4)
- DCAF5 (DDB1 and CUL4 associated factor 5)
- THAP3 (THAP domain containing 3)
- KANSL1 (KAT8 regulatory NSL complex subunit 1)
- SLC35E2B (solute carrier family 35 member E2B)
- RUBCNL (rubicon like autophagy enhancer)
- CATSPER2 (cation channel sperm associated 2)
- ARL6IP4 (ARF like GTPase 6 interacting protein 4)
- CPNE7 (copine 7)
- CUTA (cutA divalent cation tolerance homolog)
- GAB4 (GRB2 associated binding protein family member 4)
- ATP5MK (ATP synthase membrane subunit k)
- LRRN3 (leucine rich repeat neuronal 3)
- MRPL24 (mitochondrial ribosomal protein L24)
- ATP5MC1 (ATP synthase membrane subunit c locus 1)
- CCN6 (cellular communication network factor 6)
- ACRV1 (acrosomal vesicle protein 1)
- TPTE (transmembrane phosphatase with tensin homology)
- DMAC2 (distal membrane arm assembly component 2)
- ZBTB1 (zinc finger and BTB domain containing 1)
- MRPS21 (mitochondrial ribosomal protein S21)
- ITPA (inosine triphosphatase)
- MICB (MHC class I polypeptide-related sequence B)
- NQO2 (N-ribosyldihydronicotinamide:quinone dehydrogenase 2)

Set: PMC10260721-43657 2023 100 MOESM10 ESM.xlsx-MR For Neuro-Traits FDR 0 05-Gene NR3C2
Study: PMC10260721
